microRNA set: positive regulation of thyroid hormone mediated signaling pathway (GO:0002157)
Species: Homo sapiens
Database: miEAA, GO Annotations indirect mature

microRNAs (78):
- hsa-miR-4679
- hsa-miR-4429
- hsa-miR-15b-3p
- hsa-miR-7106-5p
- hsa-miR-3940-3p
- hsa-miR-4677-3p
- hsa-miR-3926
- hsa-miR-3659
- hsa-miR-6500-5p
- hsa-miR-320b
- hsa-miR-525-5p
- hsa-miR-4633-3p
- hsa-miR-520a-5p
- hsa-miR-4793-5p
- hsa-miR-6515-3p
- hsa-miR-423-3p
- hsa-miR-4722-3p
- hsa-miR-4758-5p
- hsa-miR-3689f
- hsa-miR-5196-3p
- hsa-miR-3689e
- hsa-miR-9-3p
- hsa-miR-27a-3p
- hsa-miR-574-5p
- hsa-miR-4258
- hsa-miR-4264
- hsa-miR-3689a-5p
- hsa-miR-4667-3p
- hsa-miR-4734
- hsa-miR-488-5p
- hsa-miR-8055
- hsa-miR-6790-5p
- hsa-miR-101-3p
- hsa-miR-320a-3p
- hsa-miR-4769-3p
- hsa-miR-3152-5p
- hsa-miR-4436b-5p
- hsa-miR-204-5p
- hsa-miR-6836-3p
- hsa-miR-574-3p
- hsa-miR-155-5p
- hsa-miR-129-5p
- hsa-miR-6794-3p
- hsa-miR-320c
- hsa-miR-6870-3p
- hsa-miR-4658
- hsa-miR-6727-3p
- hsa-miR-425-5p
- hsa-miR-6747-3p
- hsa-miR-5002-5p
- hsa-miR-1236-3p
- hsa-miR-6874-5p
- hsa-miR-4797-3p
- hsa-miR-3689b-5p
- hsa-miR-452-5p
- hsa-miR-6782-3p
- hsa-miR-6509-3p
- hsa-miR-6817-5p
- hsa-miR-7702
- hsa-miR-486-3p
- hsa-miR-128-3p
- hsa-miR-3161
- hsa-miR-596
- hsa-miR-660-3p
- hsa-miR-4753-3p
- hsa-miR-6809-3p
- hsa-miR-1976
- hsa-miR-320d
- hsa-miR-4724-3p
- hsa-miR-1238-5p
- hsa-miR-3692-3p
- hsa-miR-2681-5p
- hsa-miR-4778-5p
- hsa-miR-1537-5p
- hsa-miR-200a-3p
- hsa-miR-3180-5p
- hsa-miR-8081
- hsa-miR-4753-5p
